variable expressivity
Homo sapiens, Harmonizome dataset HPO Gene-Disease Associations

A variable severity of phenotypic features. (Human Phenotype Ontology, HP_0003828)

Link: http://compbio.charite.de/hpoweb/showterm?id=HP:0003828
Set type: phenotype
Association: gene-phenotype associations by mapping disease genes to disease phenotypes
Measurement: association by data aggregation

Genes (144):
PNPLA2, APC, EHHADH, GRIN2A, PMP22, POMT2, AGK, CD3E, DPAGT1, NF2, AGRN, PRX, TPM2, F10, ANTXR2, F7, KANSL1, SCN9A, SCN2A, PTCH1, SETX, EBP, GMPPB, FKTN, COL6A3,
CANT1, MPC1, SPTAN1, CYP2U1, POLG, MATR3, SELENON, TRPV4, GCH1, SLC7A9, CHRNB1, HSD11B2, POMT1, CD27, TPM3, TWIST1, TBC1D24, ADA2, MFN2, SPR, ROGDI, DHFR, SLC3A1, CHRND, CREBBP,
NIPA1, MUSK, VWF, KCNA1, AARS1, COL6A2, PITX2, CHRNE, DLD, PAK3, SHH, SCN1A, HGSNAT, CAV1, GJB6, ALAS2, KRT81, PFKM, GATA1, SIX3, FBXO38, MYOT, CFD, MITF, FGFR2,
SLC30A10, GABRG2, GP6, ASAH1, SLX4, DPM1, BCS1L, ATL1, PROC, EGR2, PDHX, GNAS, PAFAH1B1, SGCA, QDPR, TUBG1, NEFL, KRT86, SUFU, MPZ, PAX3, POLG2, TH, REEP1, SLC5A2,
LMNA, COQ8A, MBTPS2, EYA1, GFI1B, ANO5, F2, BICD2, KRT14, RAPSN, COL6A1, SLC10A2, HYCC1, C19orf12, COL4A2, ZBTB18, DARS2, ACTA1, KRT83, GLI3, SLC52A2, PTCH2, CSPP1, KLHL41, MTRFR,
CHRNA1, KRT5, GDF6, CFAP53, FKRP, MRPL44, CD3G, MEGF10, SPAST, ERCC1, SFXN4, PSAP, COL4A1, TUBB4A, PRICKLE2, PTPRO, GLI2, NPHS2, TK2
